Organism: Saccharomyces cerevisiae S288C
Source: Gene Ontology annotations
Aspect: biological process
Evidence codes: IDA direct assay

Genes annotated directly (1):
- NDI1 (NADH-ubiquinone reductase (H(+)-translocating) NDI1): involved in, IDA PMID:1900238

GO term: mitochondrial electron transport, NADH to ubiquinone
The transfer of electrons from NADH to ubiquinone that occurs during oxidative phosphorylation.
Identifier: GO:0006120
Synonyms: oxidative phosphorylation, NADH to ubiquinone
Parent terms: is a aerobic electron transport chain; part of mitochondrial ATP synthesis coupled electron transport
